Organism: Danio rerio
Source: Alliance of Genome Resources disease annotations
Evidence codes: IEA electronic annotation

Associated genes (2):
- rx1 (retinal homeobox gene 1): implicated via orthology, IEA based on RAX2 (Hsa)
- rx2 (retinal homeobox gene 2): implicated via orthology, IEA based on RAX2 (Hsa)

Disease: retinitis pigmentosa 95
A retinitis pigmentosa characterized by pale optic discs, attenuation of retinal vessels, and atrophy of the retinal pigment epithelium with bone-spicule pigmentation that has material basis in homozygous or compound heterozygous mutation in the RAX2 gene on chromosome 19p13.
Identifier: DOID:0061112
Synonyms: RP95
Parent terms: is a autosomal recessive disease; is a retinitis pigmentosa
